Organism: Caenorhabditis elegans
Source: WormEnrichr library GO Molecular Function GeneRIF Predicted zscore
Set type: genes predicted for the term from their co-expression with genes already linked to it

Genes (200):
ldb-1, unc-44, col-121, spat-3, pqn-80, fzr-1, hrpr-1, rpm-1, plx-2, hlb-1, let-502, Y75B8A.6, epn-1, lron-11, frl-1, dpy-21, wnk-1, C05E11.3, scc-3, sax-7, spk-1, cyk-1, unc-5, tol-1, rin-1,
sma-1, osg-1, miz-1, flcn-1, cey-1, phkb-1, tln-1, plx-1, F20C5.6, F47G4.4, F07C6.4, chd-7, gogo-1, B0353.1, attf-3, coh-1, unc-84, shn-1, mel-11, chd-3, mig-38, ama-1, F11D5.1, W03G11.4, hmr-1,
csk-1, ceh-58, C16H3.3, eya-1, tag-278, dgn-1, ptp-3, F52G3.1, pqn-41, src-1, pqn-87, magi-1, cdh-3, dlgr-1, mbk-2, unc-34, lin-59, pkn-1, let-711, afd-1, set-19, rig-4, cutl-28, tag-273, gei-8,
mab-20, fmi-1, snrp-200, jac-1, vps-50, rga-9, madd-2, nlr-1, crb-1, dip-2, sup-37, B0511.12, M01B12.4, skr-21, F53B3.5, fln-2, csnk-1, sdn-1, vab-1, let-418, dpy-17, C06B8.7, dlg-1, lgl-1, smp-1,
ssl-1, lat-1, lrp-2, sax-3, unc-71, R09E10.5, din-1, max-2, grdn-1, Y64G10A.7, bed-2, let-526, zoo-1, R04E5.8, apb-1, unc-70, unc-40, chts-1, clec-78, ttbk-7, epc-1, pqn-73, tsp-17, ark-1, zfp-1,
mask-1, agr-1, mrck-1, mig-10, dpy-27, ccep-290, cbp-1, dys-1, ZK484.3, ceh-20, kal-1, hbl-1, gei-4, ephx-1, ebax-1, igcm-3, K10C3.4, C08G9.2, zag-1, lin-17, mig-6, F14B4.1, ZK287.1, syg-2, cdc-25.2,
aqp-2, unc-33, cdh-9, lst-6, baz-2, sam-10, dex-1, atf-2, exc-4, K09F5.6, ced-11, cdh-4, ptr-25, jmjd-3.1, trr-1, nab-1, F10G8.8, egl-27, T09B4.5, bltp-2, Y50D7A.8, cnt-2, ten-1, dyf-7, egl-30,
cip-2A, F46H5.4, swsn-1, daf-19, syd-2, pis-1, mtm-5, ddr-2, pat-9, toca-1, spc-1, rgl-1, ifa-3, daf-1, ing-3, ajm-1, cam-1, tam-1, pac-1, tres-1, set-16, hecd-1, hmp-1, rga-2, egl-46

Set: myosin binding (GO:0017022)
